intracranial hypertension
Rattus norvegicus, Alliance of Genome Resources disease annotations

A brain disease that is characterized by high pressure inside the skull, the brain tissue and cerebrospinal fluid, has symptom headache, has symptom vomiting, has symptom altered mental status, has symptom papilledema.

Identifier: DOID:9428
Synonyms: elevated ICP (intracranial pressure); Elevated Intracranial Pressure; ICP (intracranial pressure) elevation; ICP (intracranial pressure) increase; intracranial pressure increase; raised intracranial pressure
Parent terms: is a brain disease
Child terms with annotated genes: hypertensive encephalopathy (2)
Evidence codes: IEA electronic annotation

Associated genes (3):
- Aqp1 (aquaporin 1): marker via orthology, IEA based on AQP1 (Hsa)
- Htr5a (5-hydroxytryptamine receptor 5A): marker via orthology, IEA based on HTR5A (Hsa)
- Kcns1 (potassium voltage-gated channel, modifier subfamily S, member 1): marker via orthology, IEA based on KCNS1 (Hsa)

Further genes annotated to more specific terms (2):
Bdnf Ppara
